Apoptosis suppressors, FerrDb: gene and evidence
Organism: Homo sapiens
Each line gives the evidence, then the gene.

GOBP: negative regulation of apoptotic process [CD2AP inhibits Apoptosis; go] -> CD2AP
GOBP: negative regulation of apoptotic process [PSMD10 inhibits Apoptosis; go] -> PSMD10
GOBP: negative regulation of apoptotic process [BCL2 inhibits Apoptosis; go] -> BCL2
GOBP: negative regulation of apoptotic process [NR2E1 inhibits Apoptosis; go] -> NR2E1
GOBP: negative regulation of apoptotic process [NOC2L inhibits Apoptosis; go] -> NOC2L
GOBP: negative regulation of apoptotic process [GCH1 inhibits Apoptosis; go] -> GCH1
GOBP: negative regulation of apoptotic process [PRAMEF5 inhibits Apoptosis; go] -> PRAMEF5
GOBP: negative regulation of apoptotic process [CREB3L1 inhibits Apoptosis; go] -> CREB3L1
GOBP: negative regulation of apoptotic process [DIPK2A inhibits Apoptosis; go] -> DIPK2A
GOBP: negative regulation of apoptotic process [AR inhibits Apoptosis; go] -> AR
GOBP: negative regulation of apoptotic process [PRAMEF12 inhibits Apoptosis; go] -> PRAMEF12
GOBP: negative regulation of apoptotic process [PRAMEF1 inhibits Apoptosis; go] -> PRAMEF1
GOBP: negative regulation of apoptotic process [ITGB1 inhibits Apoptosis; go] -> ITGB1
GOBP: negative regulation of apoptotic process [TFAP2A inhibits Apoptosis; go] -> TFAP2A
GOBP: negative regulation of apoptotic process [MITF inhibits Apoptosis; go] -> MITF
GOBP: negative regulation of apoptotic process [HSPA1A inhibits Apoptosis; go] -> HSPA1A
GOBP: negative regulation of apoptotic process [JAK3 inhibits Apoptosis; go] -> JAK3
GOBP: negative regulation of apoptotic process [SERPINB13 inhibits Apoptosis; go] -> SERPINB13
GOBP: negative regulation of apoptotic process [EFNA1 inhibits Apoptosis; go] -> EFNA1
GOBP: negative regulation of apoptotic process [FABP1 inhibits Apoptosis; go] -> FABP1
GOBP: negative regulation of apoptotic process [NAIP inhibits Apoptosis; go] -> NAIP
GOBP: negative regulation of apoptotic process [CASP2 inhibits Apoptosis; go] -> CASP2
GOBP: negative regulation of apoptotic process [MTNR1B inhibits Apoptosis; go] -> MTNR1B
GOBP: negative regulation of apoptotic process [HSPB2 inhibits Apoptosis; go] -> HSPB2
GOBP: negative regulation of apoptotic process [NDUFS3 inhibits Apoptosis; go] -> NDUFS3
